TPRX1 (tetrapeptide repeat homeobox 1)
Homo sapiens, ChEA3 tissue library, other lower GI

Content: genes co-expressed with the factor in samples of this tissue

Co-expressed genes (300):
ABC7-42418200C9.1, GRAMD4P3, OOSP2, GS1-388B5.3, RP11-21C4.5, MRGPRX4, RP11-329N22.2, OR7E109P, OR7K1P, SGO1P2, NACAP5, PPIAL4D, ZSCAN5C, AC009506.2, AC016772.4, RP11-467L19.11, AC015922.5, AC111200.7, RP11-296O14.1, B3GNT2P1, RP11-340I6.5, TRBV18, BCLAF1P2, TAS2R38, KATNBL1P2,
NDUFS5P1, C1QL4, TMEM212, MTND6P3, UPK3BP1, RP11-763B22.11, ELOBP4, LRIT2, RP11-54I5.1, RP11-253I19.4, RP11-173A8.2, NPM1P39, PKMP1, CT62, RP1-138B7.4, IGSF21, SALL3, HMGB2P1, RP11-530N7.2, PRDX2P1, BEND2, UBQLN4P1, THRSP, RP13-122B23.9, DMBX1,
AC013268.3, AC011513.3, RPL7P6, RBMX2P1, KRT8P40, PPP1R27, TSSC2, RPS10P20, RPL5P6, HMGN1P37, AIPL1, GTSF1L, RP11-54C4.2, MUC22, RP11-274J2.1, RPGRIP1, CFAP144P1, HNRNPA3P6, RP11-76H14.2, FBXW12, RP11-325P15.1, RP11-477G18.1, AC008132.14, RPL30P14, TRDV3,
EID2B, IGHVII-20-3, RP11-63K6.4, KRT18P65, CDV3P1, ARHGAP42P3, TUBB4BP6, SPATA31D5P, RPL5P7, RPL31P47, RP11-269M20.1, RP13-235E23.1, OR7E100P, CTD-2623H2.7, DMRTC2, QRSL1P1, BCRP1, GPR82, ANKRD20A1, AC104297.1, MTCO1P55, SLC25A6P2, RP11-30P6.1, GS1-21A4.2, NEFHP1,
SLC25A15P5, RP11-708H21.1, RP11-299H22.3, AC005752.10, RP1-140K8.2, NPHP3-ACAD11, RPS20P24, RPL21P132, BRD7P5, BAK1P1, KRT18P58, SLED1, ZCWPW2, RP11-173E2.1, CTC-232P5.4, TLCD3B, HCRTR2, RPS4XP3, RP11-187C18.4, HMGN2P3, NDUFAB1P1, AC011933.2, CTC-543D15.1, PNMA5, MTND4P12,
TRBV7-3, CLVS1, METTL2A, SPATA12, IARS2P1, FTO, RPS24P17, RPL30P3, FMO7P, KRABD4, RPS7P5, RP11-181D18.4, GARIN1B, MTATP6P25, SNTG1, SRP19, RHD, CCL16, CCDC116, HNRNPA3P15, NDUFB5P1, RP6-218J18.2, RP11-262H14.5, KRT18P52, WDR88,
ANKRD33, HSPA8P16, RP11-90P5.1, RP11-85G20.1, NANOGNBP3, GDF3, PIGCP1, RPL34P23, RP11-793H13.12, AC073464.11, GAD2, ZNF619, IGFL2, GABRG2, KCNG4, BTBD10P2, RP3-499B10.3, RP11-346I3.2, CTA-242H14.1, HMGB1P31, METTL16, RP4-799G3.2, SH3GL1P2, RP3-406A7.5, HMGN1P24,
ASTL, RP11-492D6.3, AC073109.2, RP4-701O16.5, RPL5P18, UNC13A, ST20, AC074019.2, CHRNA6, GAPDHP54, KRT71, IL20RB, MIR9-1HG, RP4-673D20.6, RHBDL1, ZNF665, FMO3, NLRP11, EEF1A1P2, ZNF322P1, MTCO1P42, RP11-747H12.5, RPS26P31, RPL7L1P1, RP11-114H24.2,
RP11-11C20.1, LRRFIP1P1, CMKLR2, FP325331.1, RP11-109L13.5, MTCO1P25, PPP1R8P1, CALHM1, ALMS1P1, CTB-167G5.6, AC005363.9, TCN1, TMPRSS11B, GUSBP5, CTC-325H20.7, KB-67B5.12, LYPD5, JAKMIP1, C1GALT1P2, CEACAMP10, CDH12P4, RPL37P25, MTAPP2, BTF3P4, RP11-295P9.2,
CDH12P1, CDH12P3, RP11-974F13, GSDMA, RBMS2P1, RP11-7G12.1, CCDC28A-AS1, RPSAP63, CLEC4E, CIMIP5, RPL13AP2, FABP5P3, RPL7AP71, RP4-576H24.4, SH2D4A, RP11-399N22.3, WBP2NL, ATP5MGL, GFRAL, ANKRD55, MTND6P18, RP11-301A5.2, DDX46, SHOX, FRG2,
SLC26A9, CH17-60O17.11, IGHVII-44-2D, IRF2, BP-2171C21.6, AC000089.3, ATF7IP2, RP5-859M6.1, OR7E39P, RP11-506B6.7, HYPK, MAGEA10, RP11-648O15.1, AC017035.2, ADAM5, POLR1G, TBX5, RALBP1, GPR83, AGBL4, CFAP184, PTGES3L, CATSPER1, RPL21P5, TMEM78,
RP11-2I17.1, CTD-2206N4.4, OR7E94P, TRIML2, GTF2IP11, ZNF425, SLTM, APBA3, XAGE5, RAX2, TMEM40, NSRP1P1, RNF148, MTND1P10, RP11-330H6.5, ANKRD20A5P, PDHX, ZBTB25, AC026150.6, AQP6, ESYT3, UBE2F, LLNLF-187D8.1, ENTREP3, ZNF713
